Signature: Lymphoma_Kaminski03_33genes
Species: Homo sapiens
Database: GeneSigDB
Description: Table 3. Differential expression of cytokine and cytokine receptor genes in UCB versus AB CD4 T cells Criteria for inclusion were as follows: at least one present (P) call and FC >/= 2 and change call is not equal to no change (NC). A negative number (*) indicates lower expression in UCB than AB; a positive number indicates higher expression in UCB than AB; -  the gene did not meet inclusion criteria at that time point; and genes with multiple results indicate multiple probe sets for that gene on the microarray.
Tissue: Lymphoma
Study organism: Human
Platform: Affymetrix human genome U133 (HG-U133A and HG-133B)
Source paper: PMID 12946996, Table31

Genes (22):
IL10 IL10RA IL13 IL15 IL16 IL18R1 IL18RAP IL1B IL1R1 IL1R2 IL1RN IL21 IL22 IL26 IL2RA IL2RB IL3 IL4 IL5 IL6R IL7R IL9
